Organism: Homo sapiens
Source: Gene Ontology annotations
Aspect: molecular function
Evidence codes: IBA biological aspect of ancestor; IDA direct assay; IEA electronic annotation; ISS sequence or structural similarity; NAS non-traceable author statement; TAS traceable author statement

Genes annotated directly (13):
- CDC42SE1 (CDC42 small effector 1): enables, TAS PMID:10816584
- CPEB2 (cytoplasmic polyadenylation element binding protein 2): enables, ISS
- DGKI (diacylglycerol kinase iota): enables, IEA
- GPS1 (G protein pathway suppressor 1): enables, TAS PMID:8943324
- GPS2 (G protein pathway suppressor 2): enables, TAS PMID:8943324
- IPO5 (importin 5): enables, TAS PMID:9271386
- IQGAP1: enables, TAS PMID:8670801; IEA
- IQGAP2: enables, TAS PMID:8756646; IEA
- PDE6D (phosphodiesterase 6D): enables, ISS; IEA
- RHOH (ras homolog family member H): enables, NAS PMID:11809807
- RTKN (rhotekin): enables, IDA PMID:10940294; IBA; IEA
- SLIT2 (slit guidance ligand 2): enables, IDA PMID:16439689; IDA PMID:19759280
- TNK2 (tyrosine kinase non receptor 2): enables, TAS PMID:8497321

GO term: GTPase inhibitor activity
Stops, prevents or reduces the activity of any enzyme that catalyzes the hydrolysis of GTP to GDP and orthophosphate.
Identifier: GO:0005095
Parent terms: is a enzyme inhibitor activity; is a GTPase regulator activity
